Organism: Homo sapiens
Source: miEAA, NPInter precursor

microRNAs (1):
- hsa-mir-320a

microRNA set: ZIC2
